GO term: lipid hydroperoxide transport
Species: Bos taurus
Database: Gene Ontology annotations
Description: The directed movement of a lipid hydroperoxide into, out of or within a cell, or between cells, by means of some agent such as a transporter or pore.
Identifier: GO:1901373
Parent terms: is a lipid transport
Aspect: biological process
Evidence codes: IDA direct assay; IEA electronic annotation

Genes annotated directly (2):
- SCP2 (sterol carrier protein 2): involved in, IDA PMID:15449949
- UCP3 (uncoupling protein 3): involved in, IEA
